# MAF (MAF bZIP transcription factor)

Organism: Homo sapiens
Source: TFLink, small-scale evidence

Targets (7):
- CCND2 (cyclin D2): chromatin immunoprecipitation assay, inferred by curator [GTRD, ReMap, TRRUST]; PMID 15755896, 29087512, 29126285, 27924024
- GCLC (glutamate-cysteine ligase catalytic subunit): chromatin immunoprecipitation assay, inferred by curator [GTRD, TRRUST]; PMID 16054171, 29087512, 27924024
- IL4 (interleukin 4): chromatin immunoprecipitation assay, inferred by curator [GTRD, KEGG_via_DoRothEA, TRRUST]; PMID 16498264, 27899662, 11956291, 27924024, 29087512
- IL5 (interleukin 5): chromatin immunoprecipitation assay, inferred by curator [GTRD, ReMap, TRRUST]; PMID 16498264, 29087512, 29126285, 27924024
- MMP13 (matrix metallopeptidase 13): chromatin immunoprecipitation assay, inferred by curator [HTRI, TRRUST]; PMID 20067416, 29087512, 22900683
- TP53 (tumor protein p53): chromatin immunoprecipitation assay, inferred by curator [FANTOM4_via_DoRothEA, GTRD, ReMap]; PMID 10747965, 29126285, 27924024, 20211142
- ITGB7 (integrin subunit beta 7): chromatin immunoprecipitation assay, electrophoretic mobility shift assay, inferred by curator [GTRD, HTRI, ReMap, TRRUST]; PMID 29126285, 17490615, 27924024, 29087512, 22900683
